Organism: Homo sapiens
Source: GeneSigDB
Tissue: Breast
Study organism: Human
Platform: RT-PCR
Source paper: PMID 19744330, GGIRTPCR1

Genes (4):
CDC20, CDK1, KPNA2, MYBL2

Signature: Breast_Toussaint09_4genes_GGIRTPCR
Refinement of a previously published signature called the Gene expression Grade Index (GGI; PMID: 16478745); The original GGI is composed of 128 affy probes (97 unique genes) and was translated to qRT-PCR technology
